Organism: Homo sapiens
Source: Harmonizome dataset GO Molecular Function Annotations 2015
Set type: molecular function

Genes (812):
PITX3 ZNF750 PBX3 GRHL3 GATAD1 SOX30 NHLH1 HEYL HOXC9 HOXD13 HOXB7 HOXB13 ATOH1 EP300 CSRNP1 FOXD4 HOXA1 HSF4 NFX1 BCL2 SOX9 PAX8 NEUROD6 EN1 SIX2
ARID5B NCOR1 ZBTB18 BATF3 XBP1 HOXB1 ARNT TBX20 AKNA OTP SUZ12 PAXBP1 POT1 ZNF35 GBX1 SETX TP53 PLAG1 NRIP1 TFCP2 ZGPAT FOXD1 TFAP2D HDAC1 PHOX2B
MBD1 FOXK2 PRMT5 JUND DMRT2 E2F7 GCFC2 THRAP3 FOXO4 RFX7 DMRT3 VAX1 MIXL1 THRA MAFK PHOX2A GZF1 ALX3 POU4F2 SFPQ DDN POU3F1 SIX5 YY1 MTA1
ATF6B NKX2-3 PITX2 VENTX RORC KDM3A SOX8 MYBL1 PAX9 GATA4 TGIF1 HAND1 FOXN1 ISL1 OVOL1 BACH1 MEF2D OTX1 NR4A1 SIX3 DLX4 CREBZF RFX1 SMYD3 NANOG
CDX1 RBPJ RHOXF1 NR2E1 MZF1 NFE2 GATA5 RREB1 SMARCD2 GATAD2B LHX2 NFE2L1 EAF2 GSC AR ZFHX2 CUX2 CXXC1 MXD1 EOMES CRY1 NR3C1 MITF MCM2 FOXN4
IRX2 CRIP1 ARGFX RFC1 CDX2 ASCL1 HDAC4 NFIB ETV5 TAL1 MTOR GCM1 FOSL1 OTX2 NFIA RFX2 FOXC1 MTA3 STAT6 HOXB4 PLAGL1 MUC1 PBX4 THRB MAX
GLIS1 IKZF4 CREBBP ESRRB PAX7 HIF1A SMAD4 FOXO3 HNRNPAB ZNF536 LRWD1 ELF2 CSRNP2 RHOXF2 MACROH2A1 ORC5 ZNF395 CSRNP3 HDAC2 DLX2 IRX3 SOX12 PAX3 ANHX HOXA6
NFYC USF1 ISX TBX19 ARX MYF5 RFX5 FOXE1 GATA6 SMAD5 PAX2 IRF4 CREB5 ALX1 TP53BP1 SIX4 CREB3L4 PURA MYOD1 LEUTX GSX2 POU3F3 NR2F6 SIN3A HES1
ETV2 NR0B1 RELB LHX6 NR2C2 SATB1 DPF2 HOXD1 AGO1 STN1 REL ZSCAN10 ARHGAP35 JDP2 CEBPD GABPA CREBRF SREBF2 XRCC5 SHOX SOX1 ZBTB4 ZNF350 ZNF711 KDM2A
USP3 TCF4 FOXD4L3 CRY2 NKX1-2 UHRF1 TSN HOXC6 NFYA NR4A2 POLE3 BARHL1 ZFP42 SMARCC2 SNAI2 EDF1 RORA MYOCD TLX3 NR6A1 KDM6A SUV39H2 NPAS4 AEBP1 ZBTB33
FOXC2 CC2D1B ATF6 FOXR2 HNRNPD TFAP2A SMAD2 ZIC3 CEBPA FOXF2 HEY2 MSH3 MNT LHX5 CALCOCO1 ZNF217 ZNF431 NRL GSC2 HOXB5 MED1 ZNF274 TCF7 ESRRG FOSL2
ORC2 ELK1 THAP1 E2F4 DNMT3A HLF GTF2H5 ELF3 MLH3 PROX1 RUVBL2 NFATC3 MACROH2A2 PKNOX2 SPDEF ZNF384 ORC4 DLX6 RUNX2 MYPOP FOXP2 SOX18 BATF2 GCM2 FOXP3
SPIB ZNF277 ETV6 LBX1 GRHL1 IRF1 MEF2C SPI1 FOXK1 NR1H3 JUN PPARG EGR1 ASCL2 HMX1 ZNF148 ZNF24 ERG SOX6 POLE4 HOXC5 HHEX LMO2 MYF6 CREB3L2
TFAP2C RARA KDM6B TERF2 IKZF1 MSX1 HOXD12 REST HESX1 TFAP2E LHX4 NEUROD2 YBX1 FOXB2 SATB2 POU2F2 AHR FOXL2 MAFF NFXL1 MKX RERE ZSCAN21 DLX5 VSX2
TFCP2L1 PPARA MTA2 MRTFA MEOX2 CHD2 TLX1 BCL11B CTCF GATA1 RAG1 MEIS2 YAP1 TERF2IP DNMT3B NR4A3 FOXB1 CREB3 TCF3 FOXR1 DRAP1 ESRRA PRDM5 NFE2L2 NEUROG3
BATF HSF1 HOXB6 PITX1 KIF2C INSM1 TLX2 POU5F1B PPARD ESR2 MBD4 SMARCA4 RFX8 HSPD1 MAF CRX HNF4G FOXF1 EVX1 CGGBP1 LDB1 TCF7L1 PRRX2 CREB3L1 VAX2
CREBL2 ACTB ZNF281 ETV3L ETV4 ATF4 PER1 NRF1 HSF5 HMX3 ATF2 RFX4 RBBP4 MTF1 FOXJ2 PAX6 CTCFL ARID3B EZH2 HOXC8 DMRTA2 RPTOR TRIM24 USF2 NKX6-1
H2AZ1 GATA2 SP3 ZC3H8 POU4F1 NR1D2 DLX3 IRF2 DMBX1 GLI2 CREB3L3 TP63 SREBF1 ONECUT3 NKX3-1 SPIC STAT3 NLRC5 EVX2 DLX1 EMX1 NKX6-2 ELK4 ZNF219 CLOCK
ZBTB38 MNX1 BCL6 NFATC1 FOXH1 MSC IKZF3 NR1D1 BCL11A STAT4 MBD2 ISL2 PAX4 KLF4 FOXE3 IRX5 FOXA1 LHX8 STAT5B FEZF2 NR1I3 TBR1 PRRX1 HAND2 SUV39H1
TBX18 TOP1 JUNB DMRTC2 ZFHX4 HMGA1 ZGLP1 NEUROG2 FOXA2 LHX1 ELF1 CC2D1A CUX1 NR2F1 ATF7 WBP2 HOXD3 ZW10 HIC1 FEZF1 LEF1 STAT5A MAFG NKX2-8 ZNF335
SNAI1 ELF4 SOX7 MEIS1 RARG SOX2 ZNF639 MED12 DMRTB1 PAX5 SMAD3 BHLHE41 RUNX1 PDX1 POU5F1 LHX3 FOXP1 TFAP2B POU2F3 FOXD4L4 DHX33 SP5 PROP1 CEBPG BARX2
RBPJL SKIL MAZ FIGLA HOXA7 ELF5 RAX2 CARF TFAP4 SOX17 MLX CENPC ACTL6A FOXN3 CHRAC1 WT1 TCF12 BAHD1 HOXC13 FOXQ1 FOXO1 KMT2A HOXD4 ETS1 RELA
LMO4 SRF SMG6 PLAGL2 NR1H4 NKX2-2 NSD2 LONP1 MYC CIART DRGX PPARGC1A IRX4 HOXC10 CEBPE TERF1 IRF7 NR5A2 TERT GBX2 HOXB8 ZFHX3 SOX14 DMRT1 MYT1
E2F8 FOXD3 RXRG TRPS1 PCGF6 TINF2 SHOX2 PRDM1 EHF GLI3 FOXJ1 HNF4A ZBTB14 KLF5 HOXB2 TNRC18 MYB ZKSCAN3 TP73 POU5F2 MEOX1 NKX3-2 MSH2 KLF10 GATA3
POU2F1 UBP1 BACH2 HNRNPA2B1 RARB NACC2 HOXD11 EPAS1 E4F1 MECP2 UNCX FOXA3 OSR2 BARHL2 HLX CENPB FOXM1 EN2 RUNX3 KCNIP3 NR1I2 FLI1 TEF MYBBP1A HOXA10
SMAD6 BSX DMRTA1 GTF2E1 MEF2A HOXD9 NFE2L3 NFATC2 PER2 MBD3 CREB1 TSNAX RFX6 VSX1 TBX1 NR3C2 HOXD8 HOXA9 MESP1 RAX HOXC4 FOXD4L5 LMX1B BMAL1 LMX1A
YBX3 HOXA3 SMARCE1 TBX5 NUCLEOLIN FOXJ3 NKX2-6 FOXL1 CDX4 EMX2 XRCC6 PRDM16 TSPYL2 NOBOX FOSB HOXA4 HOXA11 ESX1 NOTCH1 FOXD4L6 CHD4 AIRE TXK ONECUT2 ALX4
IFI16 SIX1 HOXB9 MEN1 MEIS3 SOX13 PGR HMGA2 TBX15 HOXA13 RHOXF2B TBX2 NEUROD1 MYOG KLF12 HOXC11 CDC45 KLF2 SCX TAF1B SOX4 ETV3 POU1F1 BARX1 VRTN
ARID3A IRX6 DUX1 HOXD10 SIRT1 SMARCC1 VDR ZNF516 DPRX CREM NR5A1 NFKB1 DBX2 DNMT1 FEV SMARCB1 KLF1 CEBPB TBX3 ERF POU3F2 ATF1 ATF3 ATF5 MAF1
NFIC CEBPZ DBP PRDM9 NFAT5 GLIS3 FOS FOXS1 GATAD2A POU3F4 HSF2 NFYB TBXT SP1 PBX2 ZBTB21 HNRNPC ETV1 PIF1 XRN2 PBX1 FOXP4 DR1 SOX3 SOX10
SOX11 MYBL2 ZBTB16 BHLHA15 TAF1 THAP9 HOXA5 ZNF746 NR1H2 ORC3 DBX1 NKX2-5 FOXD2 FOXI2 LHX9 RFX3 HEY1 FUBP3 E2F1 FOXD4L1 ESR1 TFAM NKX2-1 HNRNPK RXRB
IRX1 NFKB2 HOXC12 ELK3 RXRA FOXN2 PKNOX1 EGR2 TCF7L2 POU4F3 FOXI3 HOXA2 MAFA HMX2 ETS2 AEBP2 PTF1A STAT1 NR2C1 TRIM28 MSX2 ETV7 FOXI1 NKX2-4 HOXB3
GSX1 NFIL3 NKX6-3 FOXG1 NR2E3 MAFB SMAD1 NFATC4 BPTF NR2F2 GRHL2 DDIT3

Gene set: sequence-specific dna binding
Interacting selectively and non-covalently with DNA of a specific nucleotide composition, e.g. GC-rich DNA binding, or with a specific sequence motif or type of DNA e.g. promotor binding or rDNA binding. (Gene Ontology, GO_0043565)
Link: http://amigo.geneontology.org/amigo/term/GO:0043565
